# Nucleus ambiguus, ventral division

Organism: Mus musculus
Source: Enrichr library Allen Brain Atlas
Set type: genes expressed above or below the brain average in a brain structure
Resource: http://www.brain-map.org/

Up-regulated or higher (301):
Aanat, Aass, Abtb2, Acbd3, Accs, Acr, Acrbp, Actbl2, Adam7, Adam9, Adora3, Aen, AKR1C3, Alms1, Als2cl, Ankrd33, Ankrd49, Apoa4, Apobec4, Ar, Arhgap22, Arhgef37, Asb9, Aste1, Avpi1,
Axin1, Bbs7, Bckdk, Bcl3, Bfsp1, Bhmt2, Bicdl1, Bpifb6, Brd8, Btnl9, C10ORF2, C16ORF54, C1ORF234, C4ORF51, C5ORF28, C9ORF173, Calcb, Calcr, Caskin2, Cass4, Cast, Cav1, Cavin1, Ccdc34, Ccdc83,
Ccl1, Ccna1, Ccne2, Ccr6, Ccs, Cd151, Cd300lf, Cd79b, Cdcp2, Cdx2, Ceacam19, Cep164, Chmp1a, Chmp1b, Cisd2, Clec11a, CMTM2, Cmtm3, Cnn1, Col14a1, Col9a1, Colec10, Coq10b, Cpne1, Ctrc,
Cxcl10, Cyp1b1, Cyp24a1, CYP2F1, Cyp2r1, Cyp2u1, Dbh, Dbp, Dcn, Dctd, Ddit4l, Dlx2, Dnai7, Dnali1, Dnmt3a, Dock8, Dok4, Dusp2, Edn3, Eif4b, Engase, Exd1, Fam169a, FAM90A1, Fance,
Fez2, Fgfr4, Foxl1, Foxr1, Fpgs, Galnt12, Galr2, Gfi1, Gfi1b, Ghrh, Ghsr, Gjd2, Glb1l, Gmpr, Gna14, Golga4, Golt1b, Gpha2, Gpx7, Grap2, Grin3b, Gsdmd, Gsdme, Gstm3, Gstm4,
Gtf3c5, Hal, Hand1, Hcrtr1, Hebp2, HLA-A, Hmgxb3, Hmx1, Homer3, Hoxc11, Htr7, Il16, Il18rap, Il4ra, Il7, Insl5, Irf6, Isg15, Itga1, Itgb4, Itpripl1, Kcnk18, Kctd5, Khk, Krt13,
Krt28, Lats1, Letmd1, Lims1, Lipe, Lmo2, Lrsam1, Lsm3, Lsp1, Lss, Mall, Marveld2, Mc4r, Mcc, Mettl14, Mfsd1, Mmp3, Mob3c, Morn5, Mrps21, MS4A6A, Msto1, Mvk, Myb, Myo1g,
Nanog, Nccrp1, Neurog1, Nfe2l2, Nod1, Myc, Nr2c2ap, Nrg4, Nxnl2, Or13g1, Or4c3, OR4C45, P2ry14, P2ry2, Pak2, Pappa, Parp16, Pdilt, Pfdn2, Pi4k2b, Pigk, Pigx, Pik3cg, Pilrb1, Pkp1,
Pms1, Popdc3, Ppargc1b, Pram1, Prkab1, Prrx2, Prss37, Prss41, Pspn, Pter, Rab32, Rbm11, Rbms1, Reep4, REN, Rfk, Rgs19, Rgsl1, Rhbdd1, Rpap1, Rps6ka6, Rtkn2, Samd3, Sbno2, Scn9a,
Sema4a, Senp8, Serpinb2, Setbp1, Sh2b2, Shh, Shroom1, Siah3, Sirt5, Sit1, Skap1, Slc11a2, Slc15a5, Slc44a3, Smo, Smpx, Smurf1, Snx20, Snx8, Sox5, Spata16, Spata9, Spty2d1, Srms, Stc2,
Syk, Syt15, Sytl5, Taf1d, Tap1, TAS2R1, Tbc1d21, Tbck, Tek, Tfb1m, Tgif2lx1, Thada, Them5, Tigd4, Tirap, Tmc3, Tmed1, Tmem80, Tmprss5, Tnfrsf11b, Tnfrsf1a, Tnni3, Topbp1, Trarg1, Trdn,
Treml1, Trex2, Trim28, Trip4, Tsc22d4, Tyms, Urb2, Utf1, Utp6, Vac14, Vars1, Veph1, Vwa2, Wdfy4, Wdr5b, Wnt10b, Wnt8b, Zfp1, Zfp511, Zfp618, Zfp661, Zmpste24, ZNF362, ZNF384, ZNF519,
ZNF559-ZNF177

Down-regulated or lower (300):
Rem1, Adnp2, Tubgcp5, Ncam2, Mitf, Pmvk, Eif2ak2, Bgn, Ugt1a1, Pkp4, Unc5d, Ss18, Rfwd3, Xylt2, Stxbp3, Cyp11a1, Tbc1d13, Gpx8, Hephl1, Apip, Hyou1, Snx15, Eef1g, Setdb1, Ndfip1,
Clp1, Skap2, Slc5a9, Chrna9, Ugt2b5, Rflnb, Arl6ip5, Hacl2, Anapc16, Ctsf, Sh2b1, Rarg, Cul2, Rars2, Ereg, Pisd, Chchd3, Pign, Unc93a, Cul1, Gdf2, Ero1a, Otud6a, Sqor, Ucn3,
Igsf5, Retreg2, Prdm14, Mmp12, Onecut1, Slc26a1, Tef, Kmt5b, Tm9sf4, Slc15a3, Imp3, Rdh10, Slc7a7, Lrch2, Lrwd1, Yeats4, Drap1, Cct2, Klk5, Srek1, Cnot9, Pcmtd2, Tnfsf13, Kif22, Cert1,
Ncoa3, Gabbr1, C6ORF62, Oprk1, Ina, Banf2, Prdm9, Arfgap2, Srsf6, Arhgef3, Tfap2c, Mdga1, Rln1, Hnrnpk, Snx33, Plk5, Smarcc2, Casp7, Psmg3, Sult1c2, Nr3c2, Dynlt5, Or10w1, Dydc2, Arl3,
Fuca1, C1qc, Amotl2, Xrra1, Rbbp7, Rtl6, Aplp2, Meox1, Senp2, Oaf, Or51i2, Efcab5, Ppp1r11, Rpgr, Ankk1, Eps8l2, Psmd3, Phf13, Dnajc4, Sgms1, Dgat2, Plagl1, MRGPRX4, Rnf215, Tfap2d,
Ift38, Grm6, Ndrg3, Sar1a, Wdr77, Pgpep1, Plekhg6, St13, C17ORF98, Grip1, SLCO6A1, Cdc23, Golga2, Prss57, Tecrl, Cpsf7, Srfbp1, Matr3, Cabin1, Tab2, Ltbp1, KIAA1467, Mnd1, Kynu, Csf2ra,
Ccdc28a, Gpr132, Slc1a3, F13b, Ilk, Trim38, Atp1b2, Stk38, Sap30bp, Mpv17l2, Setx, ZNF397, C12ORF55, Ddx31, Sergef, Ifnar1, Epor, Whr1, Lefty2, Atpsckmt, Ahctf1, Large2, Ca5a, Nr2f2, Smad2,
Ndel1, Dhx16, Trmt2a, Armc10, Fcsk, Adgrd1, Cyld, Rhbdl1, Smap2, Sorl1, Arl2bp, Sidt2, Hsh2d, Ankrd52, Dntt, Kdm4b, Kcnk15, Slco2a1, Med6, Dnm1, Zfp664, Dpep2, Tsku, Spata2, Fam47c,
Ubl3, Nob1, Pip4k2c, Flcn, TMEM110-MUSTN1, Wdr43, Zfp12, Acsbg1, Ssb, Ythdf3, Gsg1, Ywhae, Ntan1, Pdss1, Armc1, Rd3, C7ORF25, Klrg1, Trip11, Pnpla1, Ctdsp2, Sap130, Nkain4, Mrpl2, Krt40,
Fbxo25, Shc2, Smox, Scgb3a2, Nlrp2, Rpl31, Naa30, Cstf3, Rnf6, Itgb8, Fgf14, Pum1, Pdx1, ZNF334, Ccdc117, Pprc1, Lars1, Mdh1, ZNF280B, Vrk1, Cd209b, C9ORF152, Ssna1, Pank3, Selenov,
Or10j5, Kdm6b, Traf3ip2, Mdm4, Edc4, Rhoh, Tmem68, Wnt16, Ncdn, Stx17, Mllt1, Rsbn1, Nucks1, Vash2, Slc7a4, Ccnyl1, Rrp15, Stx5a, Slc46a2, Cirsr, Adcy6, Cd9, Chst3, Gtse1, Vtn,
Tial1, Prph, Rhobtb2, Sh3kbp1, Ano1, Snai1, Ahsa1, Ier3ip1, Acox1, Notch4, Epha6, Eif2b1, Zfp551, Atp6v1b2, Samsn1, Fbxo4, Api5, Srsf10, Sack1c, Syne2, Tdrkh, Ring1, Iffo2, Syngr3, Dner
